ARHGAP20 (Homo sapiens): relations recorded in curated interaction databases

ARHGAP20 interacts with CDC42 (BioGRID) [PMID 32203420]; CHCHD3 (BioGRID) [PMID 32203420]; CSTA (BioGRID) [PMID 32203420]; DDB1 (IntAct/BioGRID) [PMID 32203420]; DEK (IntAct/BioGRID) [PMID 32203420]; DNAJC11 (IntAct/BioGRID) [PMID 32203420]; ESR2 (BioGRID) [PMID 29509190]; GRB2 (IntAct) [PMID 21706016]; LUC7L2 (IntAct/BioGRID) [PMID 32203420]; MRPL11 (IntAct/BioGRID) [PMID 32203420]; MRPS7 (IntAct/BioGRID) [PMID 32203420]; MTMR14 (IntAct/BioGRID) [PMID 32203420]; PLG (IntAct/BioGRID) [PMID 32203420]; RAC1 (BioGRID) [PMID 32203420]; RBM39 (BioGRID) [PMID 32203420]; RECQL4 (BioGRID) [PMID 29229926]; RHOA (BioGRID) [PMID 32203420]; RNF123 (BioGRID) [PMID 29676528]; SEC61B (IntAct/BioGRID) [PMID 32203420]; SF3A1 (BioGRID) [PMID 32203420]; SNRNP70 (BioGRID) [PMID 32203420]; SRSF5 (IntAct/BioGRID) [PMID 32203420]; SUB1 (IntAct/BioGRID) [PMID 32203420]; TERF2 (BioGRID) [PMID 20811636]; TP53 (BioGRID) [PMID 32807901].
ARHGAP20 interacts with VIRMA (BioGRID) [PMID 29507755]; WDR6 (BioGRID) [PMID 32203420]; YME1L1 (BioGRID) [PMID 32203420].